Organism: Rattus norvegicus
Source: miRDB v6.0
Method: targets predicted by MirTarget, scored from 50 to 100; a score above 80 is most likely real

Predicted targets, score 80 to 90 (58):
- Acss2 (acyl-CoA synthetase short-chain family member 2)
- Actc1 (actin, alpha, cardiac muscle 1)
- Azin1 (antizyme inhibitor 1)
- Bmp5 (bone morphogenetic protein 5)
- Bms1 (BMS1 ribosome biogenesis factor)
- Cables1 (Cdk5 and Abl enzyme substrate 1)
- Clk1 (CDC-like kinase 1)
- Cpsf6 (cleavage and polyadenylation specific factor 6)
- Dpysl5 (dihydropyrimidinase-like 5)
- Eif1ax (eukaryotic translation initiation factor 1A, X-linked)
- Fabp5 (fatty acid binding protein 5)
- Gata2 (GATA binding protein 2)
- Gpr37 (G protein-coupled receptor 37)
- Hcfc1 (host cell factor C1)
- Kdm2a (lysine demethylase 2A)
- Lamp3 (lysosome associated membrane protein 3)
- Lhx6 (LIM homeobox 6)
- Marchf6 (membrane associated ring-CH-type finger 6)
- Mas1 (MAS1 proto-oncogene, G protein-coupled receptor)
- Meis2 (Meis homeobox 2)
- Mesp1 (mesoderm posterior bHLH transcription factor 1)
- Mex3b (mex-3 RNA binding family member B)
- Mier3 (MIER family member 3)
- Morf4l2 (mortality factor 4 like 2)
- Mynn (myoneurin)
- Nde1 (nudE neurodevelopment protein 1)
- Nefl (neurofilament light chain)
- Nfat5 (nuclear factor of activated T-cells 5)
- Nfkbia (NFKB inhibitor alpha)
- Nmur2 (neuromedin U receptor 2)
- Osbpl11 (oxysterol binding protein-like 11)
- Pcdh9 (protocadherin 9)
- Ppig (peptidylprolyl isomerase G)
- Ppp2cb (protein phosphatase 2 catalytic subunit beta)
- Prpf18 (pre-mRNA processing factor 18)
- Rasd2 (RASD family, member 2)
- Rbbp5 (RB binding protein 5, histone lysine methyltransferase complex subunit)
- Rbms1 (RNA binding motif, single stranded interacting protein 1)
- Rsbn1 (round spermatid basic protein 1)
- Sec24d (SEC24 homolog D, COPII component)
- Sema6d (semaphorin 6D)
- Slc20a1 (solute carrier family 20 member 1)
- Slc25a51 (solute carrier family 25, member 51)
- Slc25a53 (solute carrier family 25, member 53)
- Slc35f1 (solute carrier family 35, member F1)
- Slco1a4 (solute carrier organic anion transporter family, member 1a4)
- Sorbs2 (sorbin and SH3 domain containing 2)
- Sync (syncoilin, intermediate filament protein)
- Tbck (TBC1 domain containing kinase)
- Tmem138 (transmembrane protein 138)
- Tsc22d2 (TSC22 domain family, member 2)
- Tyrp1 (tyrosinase-related protein 1)
- Usp34 (ubiquitin specific peptidase 34)
- Vldlr (very low density lipoprotein receptor)
- Vom2r27 (vomeronasal 2 receptor, 27)
- Wdr1 (WD repeat domain 1)
- Zfp598 (zinc finger protein 598)
- Zfr (zinc finger RNA binding protein)

Predicted targets, score 90 to 100 (20):
- Birc6 (baculoviral IAP repeat-containing 6)
- Htr2c (5-hydroxytryptamine receptor 2C)
- Dixdc1 (DIX domain containing 1)
- Sbno1 (strawberry notch homolog 1)
- Flt1 (Fms related receptor tyrosine kinase 1)
- Zfp280d (zinc finger protein 280D)
- Hivep2 (HIVEP zinc finger 2)
- Crebzf (CREB/ATF bZIP transcription factor)
- Pdzd4 (PDZ domain containing 4)
- Cstf2t (cleavage stimulation factor subunit 2, tau variant)
- Prkca (protein kinase C, alpha)
- Tmem134 (transmembrane protein 134)
- Scamp2 (secretory carrier membrane protein 2)
- Nat2 (N-acetyltransferase 2)
- Spry2 (sprouty RTK signaling antagonist 2)
- Mafk (MAF bZIP transcription factor K)
- Lrr1 (leucine rich repeat protein 1)
- Tmem114 (transmembrane protein 114)
- Morc2 (MORC family CW-type zinc finger 2)
- Npepps (aminopeptidase puromycin sensitive)

Transcript models since retired from RefSeq, score 80 or more (1):
- NM_001108189

microRNA: rno-miR-3590-3p
